Gene list: chromatin silencing by small RNA (GO:0031048)
Species: Caenorhabditis elegans
Database: WormEnrichr library Coexpression Predicted GO Biological Process 2018
Set type: genes predicted for the term from their co-expression with genes already linked to it

Genes (200):
npp-9, psme-4, gmps-1, K12D12.5, vps-54, nfi-1, rpn-2, smg-3, vha-7, Y53C12B.1, fln-1, ego-1, apc-17, smgl-2, cin-4, gcn-2, ddb-1, toe-1, R05D3.12, pold-1, cpsf-1, xpf-1, npp-6, top-3B, hsp-90,
polq-1, Y54E10A.11, vps-51, scc-2, tpp-2, msh-6, F44E7.4, par-4, npp-10, xpd-1, aap-1, fbf-2, trr-1, npp-15, plk-2, scc-1, cua-1, let-363, drh-3, tim-1, tbcd-1, sqv-6, F26F2.7, rrf-3, vps-13D,
hecd-1, gcn-1, puf-8, cku-70, wrn-1, R06F6.8, eel-1, tbc-9, such-1, cmtr-1, cep-1, vps-11, ced-7, dna-2, npp-3, sdha-2, uba-2, nrde-2, nmy-2, catp-6, parn-1, ZK973.1, rod-1, csr-1, dis-3,
klp-18, lex-1, alkb-8, npp-14, lpd-3, znfx-1, fzo-1, drp-1, iars-2, scc-3, coh-3, mars-1, Y45F10D.7, F46F11.1, nfx-1, vps-16, smg-1, K10C3.5, Y54E2A.4, him-6, rga-3, F52C6.3, hira-1, cdk-11.1, atl-1,
phka-1, tag-151, sep-1, dhc-1, T05H10.1, puf-12, aak-1, ani-2, sinh-1, C17G10.1, him-1, ect-2, tat-3, ubr-5, T16G12.6, Y57A10A.31, klp-19, parg-1, msh-2, rtel-1, glp-1, mut-14, dcr-1, cyp-31A3, msh-5,
mtr-4, hcp-1, qns-1, met-2, ocrl-1, elpc-1, bmk-1, prde-1, cnnm-4, gex-3, mut-7, rpl-11.1, npp-21, clk-2, prg-1, egl-45, pms-2, gop-1, zyg-9, ints-2, rad-50, letm-1, rme-2, iars-1, mlst-8,
F25G6.9, vars-1, spd-5, atm-1, mtk-1, vps-35, nsun-2, rme-8, mrp-7, K02F3.12, chc-1, M04F3.5, hcp-2, skih-2, smc-4, coh-4, cogc-1, elli-1, xpc-1, nos-1, pigk-1, tbck-1, tra-2, pole-1, mel-28,
vps-18, apc-1, ints-1, sart-3, xpo-3, marc-6, lars-1, acly-2, mtm-1, smgl-1, hrde-1, rde-1, dog-1, mre-11, pad-1, cars-1, ubr-1, let-99, lin-13, mes-3, sin-3, aspm-1, htp-3, rin-1, gly-14
